GO term: establishment of protein localization to membrane
Species: Xenopus laevis
Database: Gene Ontology annotations
Description: The directed movement of a protein to a specific location in a membrane.
Identifier: GO:0090150
Synonyms: establishment of protein localisation in membrane; establishment of protein localization in membrane
Parent terms: is a establishment of protein localization; is a localization within membrane
Child terms with annotated genes: protein targeting to membrane (22); protein import into peroxisome membrane (1); protein insertion into membrane (22); establishment of protein localization to plasma membrane (6); neurotransmitter receptor transport to plasma membrane (2)
Aspect: biological process
Evidence codes: IEA electronic annotation

Genes annotated directly: acts upstream of or within, IEA (4):
- get3.S (guided entry of tail-anchored proteins factor 3, ATPase S homeolog)
- get1.S (guided entry of tail-anchored proteins factor 1 S homeolog)
- get1.L (guided entry of tail-anchored proteins factor 1 L homeolog)
- get3.L (guided entry of tail-anchored proteins factor 3, ATPase L homeolog)

Further genes annotated to more specific terms (46):
bag6.L, bag6.S, blzf1.L, blzf1.S, ccdc47.S, cox18.L, emc1.L, emc10.L, emc2.L, emc2.S, emc4.L, emc6.S, exoc4.L, get4.L, get4.S, mmgt1.L, mmgt1.S, nomo3.L, pex26.L, rilpl1.L, rilpl2.L, sec63.L, sec63.S, srp14.L, srp14.S,
srp19.L, srp19.S, srp54.L, srp54.S, srp68.L, srp68.S, srp72.S, srp9.L, srp9.S, srpra.L, ssr3.L, ssr3.S, tmem147.S, tram1.L, tram1.S, tram2.L, tram2.S, ubl4a.S, vps35.L, vps35.S, wdr83os.L
